Organism: Candida tropicalis MYA-3404
Source: Gene Ontology annotations
Aspect: cellular component
Evidence codes: IEA electronic annotation

Genes annotated directly: part of, IEA (5):
PRE10, PRE5, PRE9, PUP2, SCL1

GO term: proteasome core complex, alpha-subunit complex
The proteasome core subcomplex that constitutes the two outer rings of the proteasome core complex. An example of this component is found in Mus musculus.
Identifier: GO:0019773
Parent terms: is a intracellular protein-containing complex; part of proteasome core complex
